Connective_tissue (part 2 of 4)
Homo sapiens, Enrichr library Jensen TISSUES

Set type: genes or proteins expressed in a tissue or cell type
Resource: http://tissues.jensenlab.org/

Genes, continued:
DUSP23, DUSP29, DUSP8, DUT, DUXB, DVL1, DVL2, DVL3, DYM, DYNC1H1, DYNC1I2, DYNC1LI1, DYNC2H1, DYNC2I1, DYNC2I2, DYNLRB1, DYNLT2B, DYNLT3, DYNLT5, DYRK1A, DYRK1B, DYRK2, DYRK4, DYSF, DZIP1L,
E2F1, E2F2, E2F4, E7EN36, E7ENT1, E7ENX8, E7EP86, E7EPV4, E9PJI5, EAF2, EAPP, EARS2, EBAG9, EBF2, EBI3, EBNA1BP2, ECD, ECE1, ECE2, ECH1, ECHDC1, ECHDC3, ECHS1, ECI1, ECI2,
ECM1, ECM2, ECPAS, ECRG4, ECSIT, ECT2L, EDA, EDA2R, EDAR, EDARADD, EDC3, EDC4, EDDM3B, EDEM1, EDEM2, EDEM3, EDF1, EDIL3, EDN1, EDNRA, EDRF1, EEA1, EED, EEF1A1, EEF1A2,
EEF1AKMT1, EEF1AKMT3, EEF1B2, EEF1D, EEF2, EFCAB10, EFCAB12, EFCAB13, EFCAB14, EFCAB3, EFCAB5, EFCAB6, EFCAB7, EFCAB8, EFCC1, EFEMP1, EFEMP2, EFHC1, EFL1, EFNA1, EFNA2, EFNA4, EFNA5, EFNB1, EFNB2,
EFNB3, EFR3A, EFR3B, EFTUD2, EGF, EGFL7, EGFR, EGLN1, EGR1, EGR3, EHBP1, EHBP1L1, EHD1, EHD2, EHD3, EHD4, EHF, EHHADH, EID2, EID2B, EIF1AD, EIF1AX, EIF1AY, EIF2A, EIF2AK1,
EIF2AK3, EIF2AK4, EIF2B1, EIF2B2, EIF2B3, EIF2B4, EIF2B5, EIF2D, EIF2S1, EIF2S2, EIF2S3, EIF3A, EIF3B, EIF3C, EIF3CL, EIF3D, EIF3E, EIF3H, EIF3I, EIF3J, EIF3L, EIF3M, EIF4A2, EIF4A3, EIF4E,
EIF4E2, EIF4EBP1, EIF4EBP2, EIF4EBP3, EIF4ENIF1, EIF4G1, EIF4G2, EIF4G3, EIF4H, EIF5, EIF5A, EIF5A2, EIF5B, EIF6, EIPR1, ELAC1, ELAPOR1, ELAVL1, ELF1, ELF2, ELK3, ELK4, ELL, ELL2, ELMO2,
ELMO3, ELMOD1, ELMOD2, ELMOD3, ELN, ELOA, ELOF1, ELOVL1, ELOVL2, ELOVL3, ELOVL5, ELOVL6, ELOVL7, ELP1, ELP2, ELP3, ELP4, ELP5, EMC1, EMC2, EMC3, EMC4, EMC7, EMC8, EMCN,
EMD, EME1, EMILIN1, EMILIN2, EMILIN3, EML1, EML2, EML4, EML5, EML6, EMP2, EMSY, EMX1, EN1, EN2, ENAH, ENC1, ENDOD1, ENDOG, ENHO, ENKD1, ENO1, ENO2, ENO3, ENOPH1,
ENOSF1, ENOX1, ENPEP, ENPP2, ENPP6, ENTHD1, ENTPD1, ENTPD2, ENTPD6, ENTPD8, ENTR1, ENTREP1, ENTREP3, ENY2, EOGT, EOLA1, EP300, EP400, EPAS1, EPB41L2, EPB41L4A, EPB41L4B, EPB41L5, EPC2, EPCAM,
EPCIP, EPG5, EPHA10, EPHA2, EPHA3, EPHA6, EPHA7, EPHA8, EPHB2, EPHB3, EPHB4, EPHX2, EPHX3, EPHX4, EPM2A, EPN1, EPO, EPRS1, EPS15, EPS15L1, EPS8, EPS8L3, EPSTI1, EPYC, ERAL1,
ERAP1, ERAP2, ERBB2, ERBB3, ERBB4, ERC1, ERC2, ERCC1, ERCC2, ERCC3, ERCC4, ERCC5, ERCC6L, ERCC6L2, ERG, ERG28, ERGIC1, ERGIC3, ERH, ERI1, ERI2, ERI3, ERICH2, ERICH6B, ERLEC1,
ERLIN1, ERLIN2, ERMAP, ERMARD, ERMP1, ERN1, ERN2, ERO1A, ERP29, ERRFI1, ERVFRD-1, ESCO1, ESD, ESF1, ESPL1, ESR2, ESRP1, ESRP2, ESS2, ESYT1, ESYT2, ESYT3, ETAA1, ETF1, ETFA,
ETFB, ETFBKMT, ETFDH, ETNK1, ETNK2, ETNPPL, ETV3, ETV4, ETV5, EVA1B, EVA1C, EVC, EVC2, EVI2A, EVI5, EVI5L, EVL, EVX2, EWSR1, EXD2, EXD3, EXO5, EXOC1, EXOC3-AS1, EXOC3L1,
EXOC3L2, EXOC3L4, EXOC4, EXOC6, EXOC7, EXOC8, EXOG, EXOSC1, EXOSC2, EXOSC3, EXOSC4, EXOSC7, EXOSC8, EXOSC9, EXPH5, EXT1, EXTL1, EXTL2, EXTL3, EYA2, EYA4, EZR, F11R, F13A1, F13B,
F2, F5, F5H2M6, F5H898, F7, F8, F8WER4, FAABTP, FAAH, FAAP100, FAAP24, FABP1, FABP12, FABP4, FABP5, FABP7, FADD, FADS1, FADS2, FAF1, FAHD2A, FAHD2B, FAIM, FAM107B, FAM110B,
FAM110C, FAM110D, FAM111A, FAM114A2, FAM117A, FAM120A, FAM120AOS, FAM131A, FAM131B, FAM135A, FAM135B, FAM13A, FAM13B, FAM13C, FAM149A, FAM151B, FAM153A, FAM153B, FAM153CP, FAM161B, FAM162A, FAM167A, FAM167A-AS1, FAM168B, FAM170A,
FAM170B, FAM171A1, FAM171A2, FAM171B, FAM174A, FAM174B, FAM174C, FAM180B, FAM182B, FAM184B, FAM186A, FAM186B, FAM193A, FAM193B, FAM194C, FAM204A, FAM20B, FAM20C, FAM216A, FAM216B, FAM217A, FAM217B, FAM219A, FAM21D, FAM221A,
FAM221B, FAM222A, FAM227A, FAM229B, FAM234B, FAM241A, FAM24A, FAM24B, FAM27B, FAM27C, FAM27D1, FAM3A, FAM3B, FAM3C, FAM47B, FAM47E, FAM50A, FAM53B, FAM53C, FAM76A, FAM76B, FAM78A, FAM81A, FAM89A, FAM91A1,
FAM9B, FANCC, FANCE, FANCG, FANCI, FANCL, FANK1, FAR1, FARP2, FARS2, FARSA, FARSB, FAS, FASLG, FASN, FASTKD1, FASTKD5, FAT1, FAT3, FAT4, FAXC, FAXDC2, FBH1, FBLN1, FBLN2,
FBLN5, FBLN7, FBN1, FBP1, FBP2, FBXL17, FBXL20, FBXL22, FBXL4, FBXO27, FBXO31, FBXO33, FBXO38, FBXO44, FBXO45, FBXO5, FBXO6, FBXO7, FBXW10, FBXW10B, FBXW5, FBXW7, FBXW8, FCAR, FCER1A,
FCER1G, FCF1, FCGR2A, FCGRT, FCHO1, FCHO2, FCHSD1, FCHSD2, FCMR, FCRL2, FCRL3, FCRL5, FCSK, FDFT1, FECH, FEM1B, FEN1, FER, FER1L6, FERMT1, FERMT2, FERRY3, FES, FETUB, FEZ1,
FEZ2, FFAR3, FFAR4, FGB, FGD3, FGD4, FGD5, FGD6, FGF13, FGF19, FGF2, FGF3, FGF5, FGFBP2, FGFR1, FGFR1OP2, FGFR2, FGFR4, FGFRL1, FH, FHDC1, FHIP1A, FHIP2B, FHIT, FHL1,
FHL2, FHL3, FHL5, FHOD1, FHOD3, FIBCD1, FIBIN, FICD, FIG4, FIGN, FILIP1L, FIP1L1, FIRRM, FIS1, FITM1, FJX1, FKBP10, FKBP14, FKBP15, FKBP3, FKBP4, FKBP5, FKBP7, FKBP8, FKBP9,
FKSG49, FLAD1, FLCN, FLG, FLII, FLNA, FLNB, FLOT2, FLRT1, FLRT3, FLT1, FLT3, FLT3LG, FLVCR1, FLVCR2, FLYWCH1, FMN2, FMNL2, FMNL3, FMO1, FMO4, FMO5, FMR1, FN1, FNBP1,
FNDC1, FNDC3A, FNDC3B, FNDC4, FNDC5, FNDC9, FNIP1, FNIP2, FNTA, FOS, FOSB, FOSL1, FOSL2, FOXA3, FOXD3, FOXD4, FOXD4L1, FOXD4L3, FOXD4L4, FOXD4L5, FOXD4L6, FOXF1, FOXJ2, FOXM1, FOXN1,
FOXN3, FOXO1, FOXO3, FOXP1, FOXP2, FOXP4, FOXQ1, FOXRED2, FRAS1, FRAT1, FRAT2, FREM2, FRG2, FRG2B, FRG2C, FRK, FRMD1, FRMD4A, FRMD5, FRMD6, FRMD7, FRMD8, FRMPD1, FRMPD4, FRRS1,
FRY, FRYL, FSAF1, FSCB, FSCN1, FSD1L, FSD2, FSIP1, FSIP2, FST, FSTL3, FSTL4, FSTL5, FTCD, FTH1, FTL, FTMT, FTO, FUBP1, FUBP3, FUCA2, FUNDC1, FUOM, FURIN, FUS,
FUT2, FUT8, FUZ, FXN, FXR2, FXYD2, FXYD3, FXYD4, FXYD5, FXYD6, FYB1, FYB2, FYCO1, FYN, FZD10, FZD3, FZD6, G3BP1, G3BP2, G6PD, GAB2, GAB3, GABARAPL3, GABPA, GABPB1,
GABPB2, GABRA2, GABRA3, GABRB1, GABRE, GABRG3, GABRP, GABRQ, GAD2, GADD45B, GADD45G, GAK, GAL, GAL3ST4, GALC, GALE, GALK1, GALK2, GALNT1, GALNT10, GALNT11, GALNT12, GALNT18, GALNT3, GALNT5,
GALNT6, GALNTL6, GALT, GANC, GAP43, GAPDH, GAPT, GAR1, GAREM1, GARIN1B, GARIN2, GARIN3, GARIN4, GARIN6, GARNL3, GARRE1, GARS1, GART, GAS1, GAS2L3, GAS7, GASK1A, GASK1B, GATA1, GATA2,
GATA3, GATA4, GATA6, GATAD1, GATAD2A, GATAD2B, GATB, GATD1, GATM, GBA1, GBA2, GBE1, GBGT1, GBP2, GBP3, GBP4, GBP5, GBP7, GC, GCAT, GCC1, GCC2, GCDH, GCG, GCH1,
GCHFR, GCK, GCLM, GCM2, GCN1, GCNT2, GCNT3, GCNT4, GCOM1, GCSH, GDAP1, GDAP2, GDF10, GDF2, GDF5, GDI1, GDI2, GDNF, GDPD3, GEM, GEMIN5, GEMIN6, GEMIN8, GEN1, GET1,
GET3, GET4, GFER, GFI1, GFM1, GFM2, GFOD1, GFOD2, GFRA2, GFRA3, GFUS, GGA2, GGCT, GGCX, GGH, GGNBP2, GGT5, GGT6, GHDC, GID4, GID8, GIGYF1, GIMAP1, GIMAP2, GIMAP4,
GIMAP5, GIMAP6, GIMAP7, GIMAP8, GINM1, GINS4, GIPC1, GIPC2, GIPC3, GIPR, GIT1, GIT2, GJA1, GJA10, GJA5, GJA9, GJB6, GJD2, GJD3, GJD4, GK5, GKAP1, GLA, GLB1, GLCE,
GLDN, GLE1, GLG1, GLI1, GLI2, GLIPR1, GLIPR1L2, GLIPR2, GLIS1, GLIS3, GLMN, GLMP, GLO1, GLOD4, GLOD5, GLP2R, GLRA1, GLRA4, GLRX, GLRX2, GLRX5, GLS2, GLT1D1, GLT6D1, GLT8D2,
GLTP, GLUD1, GLUD2, GLUL, GLYATL3, GLYCTK, GLYR1, GM2A, GMCL1, GMDS, GMEB1, GMEB2, GMFB, GMFG, GMIP, GMNN, GMPPB, GMPS, GNA12, GNA15, GNAL, GNAO1, GNAS, GNAT2, GNAZ,
GNB1, GNB1L, GNB2, GNB3, GNB4, GNB5, GNE, GNG12, GNG2, GNG5, GNG5B, GNL3, GNL3L, GNPDA1, GNPDA2, GNPTAB, GNPTG, GNRH1, GNRH2, GNS, GOLGA3, GOLGA4, GOLGA5, GOLGA7, GOLGA7B,
GOLGA8N, GOLGA8O, GOLGA8Q, GOLGA8R, GOLGB1, GOLIM4, GOLM1, GOLM2, GOLPH3L, GOLT1B, GON4L, GON7, GOPC, GORAB, GORASP2, GOSR1, GOT1L1, GOT2, GP1BA, GP6, GPALPP1, GPAT3, GPAT4, GPATCH1, GPATCH11,
GPATCH2, GPATCH2L, GPATCH3, GPATCH4, GPATCH8, GPBP1, GPBP1L1, GPC1, GPC2, GPC3, GPC4, GPC5, GPD1, GPD2, GPER1, GPHN, GPI, GPIHBP1, GPKOW, GPLD1, GPM6B, GPN3, GPR101, GPR107, GPR132,
GPR135, GPR137B, GPR139, GPR150, GPR152, GPR156, GPR160, GPR161, GPR173, GPR174, GPR176, GPR180, GPR21, GPR22, GPR27, GPR31, GPR34, GPR61, GPR63, GPR78, GPR82, GPR84, GPR88, GPRASP1, GPRASP2,
GPRC5A, GPRC5B, GPRIN1, GPRIN2, GPSM1, GPSM2, GPT, GPX3, GPX4, GPX8, GRAMD1B, GRAMD1C, GRAMD2A, GRAMD2B, GRAMD4, GRB10, GRB2, GREB1, GREB1L, GREM1, GREM2, GRHL1, GRHPR, GRIA1, GRIA2,
GRIA3, GRID2IP, GRIK1, GRIK2, GRIK3, GRIN2C, GRIN2D, GRINA, GRIP1, GRIPAP1, GRK2, GRK3, GRK5, GRK6, GRM4, GRN, GRP, GRPEL1, GRPEL2, GRSF1, GRTP1, GRWD1, GRXCR1, GSAP, GSC2,
GSDMA, GSDMB, GSDMD, GSDME, GSE1, GSG1L, GSK3A, GSKIP, GSN, GSPT1, GSPT2, GSTA1, GSTA2, GSTA3, GSTA4, GSTA5, GSTCD, GSTK1, GSTM1, GSTM3, GSTM4, GSTM5, GSTO1, GSTO2, GSTP1,
GSTT1, GSTT2B, GSTZ1, GTF2A1, GTF2B, GTF2E2, GTF2F1, GTF2F2, GTF2H1, GTF2I, GTF2IRD1, GTF3A, GTF3C1, GTF3C2, GTF3C6, GTPBP1, GTPBP10, GTPBP2, GTPBP3, GTPBP4, GTPBP6, GTPBP8, GTSE1, GTSF1, GTSF1L,
GUCA1B, GUCA1C, GUCD1, GUCY1A1, GUCY1A2, GUCY1B1, GUCY2C, GUCY2F, GUF1, GUK1, GULP1, GUSB, GYG1, GYG2, GYPC, GYS1, GZF1, H0Y6Q5, H1-0, H1-1, H1-10, H1-2, H1-3, H1-4, H1-5,
H1-7, H1-8, H2AC1, H2AC12, H2AC14, H2AC17, H2AC19, H2AC20, H2AC21, H2AC25, H2AC6, H2AC7, H2AC8, H2AP, H2AX, H2AZ1, H2BC1, H2BC11, H2BC12, H2BC13, H2BC14, H2BC15, H2BC17, H2BC18, H2BC21,
H2BC26, H2BC3, H2BC5, H2BC7, H2BC9, H2BW2, H3-3A, H3-4, H3-5, H3BQZ7, H3C10, H3C15, H4C13, H4C7, H6PD, H7BYR5, HAAO, HABP2, HACD1, HACD2, HACD3, HACL1, HADH, HADHA, HADHB,
HAGH, HAL, HAND1, HAND2, HAP1, HAPLN3, HAPLN4, HARBI1, HARS1, HARS2, HAS1, HASPIN, HAUS1, HAUS3, HAUS4, HAUS5, HAUS6, HAUS7, HAUS8, HAVCR2, HBA1, HBP1, HBS1L, HCAR2, HCRT,
HDAC1, HDAC10, HDAC2, HDAC3, HDAC4, HDAC5, HDAC8, HDAC9, HDC, HDDC3, HDGF, HDGFL2, HDGFL3, HDHD2, HDHD5, HDLBP, HDX, HEATR3, HEATR6, HEATR9, HEBP2, HECTD1, HECTD2, HECTD3, HECTD4,
HECW1, HECW2, HELQ, HELT, HEMK1, HEMK2, HENMT1, HEPACAM2, HEPH, HEPN1, HERC2, HERC3, HERPUD1, HESX1, HEXA, HEXD, HEXIM1, HEXIM2, HEY2, HFE, HFM1, HGF, HGH1, HGS, HGSNAT,
HHIP, HHLA2, HIBADH, HIF1A, HIF1AN, HIF3A, HIKESHI, HINT3, HIP1, HIP1R, HIPK2, HIRIP3, HIVEP1, HIVEP3, HJURP, HK1, HK2, HLA-DRB5, HLCS, HMCES, HMCN2, HMG20A, HMGA1, HMGA2, HMGB1,
HMGB2, HMGCL, HMGCLL1, HMGCR, HMGCS1, HMGCS2, HMGN1, HMGN2, HMGN3, HMGN5, HMGXB3, HMGXB4, HMMR, HMOX2, HMX2, HNF4A, HNF4G, HNMT, HNRNPA2B1, HNRNPA3, HNRNPAB, HNRNPC, HNRNPD, HNRNPDL, HNRNPF,
HNRNPH1, HNRNPK, HNRNPL, HNRNPLL, HNRNPM, HNRNPR, HNRNPU, HNRNPUL1, HNRNPUL2, HOMER2, HOMEZ, HOOK3, HOXA1, HOXA11, HOXA3, HOXA4, HOXA5, HOXA6, HOXA9, HOXB1, HOXB3, HOXB9, HOXC10, HOXC5, HOXC8,
HP1BP3, HPD, HPDL, HPF1, HPGDS, HPN, HPRT1, HPS1, HPS3, HPS4, HPS6, HPSE2, HRAS, HRH4, HRK, HRNR, HROB, HS1BP3, HS3ST1, HS3ST5, HS6ST2, HSCB, HSD11B1, HSD17B10, HSD17B12,
HSD17B4, HSD17B7, HSDL2, HSDL2-AS1, HSF1, HSF5, HSFX2, HSH2D, HSP90AB1, HSP90B1, HSPA12A, HSPA12B, HSPA13, HSPA2, HSPA4, HSPA5, HSPA6, HSPA9, HSPB1, HSPB2, HSPB6, HSPB8, HSPBAP1, HSPBP1, HSPD1,
HSPE1, HSPG2, HTATIP2, HTATSF1, HTR1A, HTR1D, HTR1E, HTR1F, HTR2B, HTR2C, HTR4, HTR5A, HTR7, HTRA1, HTRA2, HTRA3, HTT, HUNK, HUS1, HUWE1, HYAL2, HYAL4, HYCC1, HYCC2, HYI,
HYLS1, I3L0A6, I3L0F6, I3L0H9, I3L2F9, IARS1, IARS2, IBA57, IBA57-DT, ICA1L, ICAM1, ICAM5, ICE2, ICMT, ICOS, ICOSLG, ID1, ID2, ID3, IDH1, IDH2, IDH3B, IDI1, IDI2, IDNK,
IDO1, IDUA, IER3IP1, IER5, IFFO2, IFI16, IFI27L2, IFI30, IFI44L, IFIH1, IFIT1, IFITM1, IFITM2, IFITM3, IFITM5, IFNAR1, IFNB1, IFNG, IFNL2, IFNLR1, IFRD1, IFT122, IFT140, IFT172, IFT20,
IFT22, IFT25, IFT38, IFT43, IFT54, IFT56, IFT57, IFT80, IFT81, IFT88, IFTAP, IGBP1, IGDCC4, IGF1, IGF1R, IGF2, IGF2BP2, IGF2BP2-AS1, IGF2BP3, IGF2R, IGFALS, IGFBP3, IGFBP6, IGFBP7, IGLON5,
IGSF1, IGSF10, IGSF11, IGSF22, IGSF23, IGSF6, IGSF9, IHH, IK, IKBIP, IKBKB, IKBKE, IKBKE-AS1, IKBKG, IKZF1, IKZF2, IKZF3, IKZF5, IL10, IL10RB, IL11RA, IL12A, IL12B, IL13, IL13RA1,
IL15RA, IL16, IL17RB, IL17RC, IL17RD, IL17RE, IL18, IL18R1, IL18RAP, IL1A, IL1R2, IL1RAP, IL1RAPL1, IL1RAPL2, IL20RA, IL20RB, IL21R, IL22RA2, IL23A, IL24, IL25, IL27, IL32, IL33, IL33R,
IL36A, IL36R, IL36RN, IL3RA, IL40, IL4R, IL5, IL5RA, IL6ST, IL7, IL9R, ILDR1, ILF2, ILF3, ILK, ILKAP, ILRUN, IMMP2L, IMMT, IMPA1, IMPACT, IMPDH1, IMPDH2, INA, INAVA,
INCA1, INF2, ING1, ING2, ING4, ING5, INHBA, INHBB, INIP, INKA2, INO80D, INO80E, INPP4B, INPP5A, INPP5B, INPP5J, INPP5K, INPPL1, INSIG2, INSM2, INSR, INSRR, INTS1, INTS10, INTS11,
INTS12, INTS13, INTS14, INTS15, INTS4, INTS6, INTS8, INTU, IP6K2, IP6K3, IPCEF1, IPMK, IPO13, IPO4, IPO5, IPO7, IPO8, IPPK, IQCB1, IQCE, IQCH, IQCJ, IQCK, IQCN, IQGAP1,
IQGAP2, IQGAP3, IQSEC1, IQSEC2, IQUB, IRAG1, IRAK1, IRAK1BP1, IRAK2, IRAK3, IRAK4, IREB2, IRF1, IRF2, IRF2BP1, IRF2BP2, IRF2BPL, IRF3, IRF5, IRF7, IRGQ, IRS1, IRS2, IRX1, IRX5,
IRX6, ISCA2, ISCU, ISG15, ISG20L2, ISLR, ISM1, ISM2, ISOC1, ISOC2, IST1, ISY1, ISYNA1, ITCH, ITFG1, ITFG2, ITGA1, ITGA2, ITGA6, ITGA7, ITGAE, ITGAV, ITGB1, ITGB2, ITGB3BP,
ITGB4, ITGB5, ITGB6, ITGB7, ITGBL1, ITIH1, ITIH3, ITLN1, ITM2A, ITM2B, ITPA, ITPKC, ITPR2, ITPRID1, ITPRIP, ITPRIPL1, ITSN1, IVD, IVNS1ABP, IWS1, IZUMO2, IZUMO3, IZUMO4, JADE1, JADE2,
JAG1, JAG2, JAK1, JAK2, JAKMIP2, JAML, JARID2, JHY, JMJD1C, JMJD4, JMJD6, JMY, JPH1, JPH3, JPT1, JPT2, JSRP1, JTB, JUN, JUNB, JUND, KAAG1, KALRN, KANK1, KANK2,
KANK4, KANSL1, KANSL1L, KANSL2, KANSL3, KARS1, KASH5, KAT2B, KAT5, KAT6B, KATNA1, KATNAL1, KATNAL2, KATNB1, KATNIP, KAZALD1, KAZN, KBTBD11, KBTBD2, KBTBD4, KBTBD7, KBTBD8, KCNA1, KCNA10, KCNA2,
KCNA4, KCNA5, KCNA6, KCNAB1, KCNB1, KCNC2, KCND2, KCNE4, KCNE5, KCNF1, KCNG1, KCNH2, KCNH5, KCNH6, KCNIP1, KCNIP3, KCNIP4, KCNJ10, KCNJ11, KCNJ12, KCNJ13, KCNJ2, KCNJ5, KCNJ6, KCNK1,
KCNK10, KCNK6, KCNMB1, KCNMB3, KCNN2, KCNN3, KCNQ1, KCNQ3, KCNQ4, KCNS3, KCNT2, KCNV2, KCTD10, KCTD13, KCTD16, KCTD17, KCTD18, KCTD20, KCTD3, KCTD4, KCTD6, KCTD9, KDELR1, KDELR2, KDM1A,
KDM1B, KDM2A, KDM3B, KDM4A, KDM4E, KDM5A, KDM5B, KDM5D, KDM6A, KDM7A, KDM8, KDR, KDSR, KEAP1, KEL, KERA, KGD4, KHDC3L, KHDC4, KHDRBS1, KHDRBS2, KHDRBS3, KHSRP, KIAA0087, KIAA0232,
KIAA0319, KIAA0513, KIAA0586, KIAA0753, KIAA0825, KIAA0930, KIAA1191, KIAA1217, KIAA1328, KIAA1549, KIAA1549L, KIAA1586, KIAA1614, KIAA1671, KIAA1755, KIAA1958, KICS2, KIDINS220, KIF11, KIF12, KIF13A, KIF13B, KIF14, KIF15, KIF17,
KIF18A, KIF18B, KIF1A, KIF1B, KIF1C, KIF20A, KIF20B, KIF21A, KIF21B, KIF22, KIF23, KIF24, KIF25, KIF26A, KIF26B, KIF2A, KIF2B, KIF2C, KIF3A, KIF4A, KIF4B, KIF5A, KIF5C, KIF6, KIF7,
KIF9, KIFAP3, KIFBP, KIFC2, KIN, KIR3DX1, KIRREL3, KISS1, KLB, KLC1, KLC2, KLC4, KLF2, KLF3, KLF4, KLF5, KLF6, KLF9, KLHDC3, KLHDC4, KLHDC7B, KLHDC8A, KLHDC8B, KLHDC9, KLHL11,
KLHL14, KLHL15, KLHL18, KLHL20, KLHL25, KLHL26, KLHL29, KLHL31, KLHL32, KLHL34, KLHL35, KLHL36, KLHL38, KLHL4, KLHL40, KLHL41, KLHL42, KLHL5, KLHL6, KLHL7, KLHL8, KLK10, KLK14, KLK5, KLKB1,
KLRB1, KLRG2, KMT2A, KMT2D, KNG1, KNSTRN, KPNA3, KPNA4, KPNA5, KPNA6, KPNA7, KPNB1, KPTN, KRABD2, KRABD3, KRAS, KRCC1, KRI1, KRT15, KRT18, KRT23, KRT24, KRT37, KRT40, KRT71,
KRT73, KRT76, KRT80, KRT86, KRT9, KRTAP20-4, KRTAP21-3, KRTAP24-1, KRTAP27-1, KRTAP8-1, KSR1, KSR2, KTI12, KTN1, KXD1, KY, KYAT1, KYAT3, KYNU, L1CAM, LACC1, LACTB, LAGE3, LAIR1, LAMA1,
LAMA2, LAMA3, LAMA4, LAMB1, LAMB2, LAMC1, LAMP1, LAMP2, LAMP5, LAMTOR2, LAMTOR5, LANCL1, LANCL2, LAPTM4A, LAPTM4B, LARP1, LARP1B, LARP4, LARP6, LARS2, LAS1L, LASP1, LAT2, LATS1, LATS2,
LAX1, LAYN, LBH, LBP, LBX1, LCLAT1, LCMT1, LCMT2, LCN12, LCN8, LCNL1, LCOR, LCORL, LCP2, LCT, LDAF1, LDAH, LDB1, LDB2, LDHA, LDHAL6B, LDHB, LDHD, LDLRAD2, LDLRAD4,
LDLRAP1, LDOC1, LEAP2, LELP1, LEMD2, LEMD3, LENEP, LENG8, LEO1, LEP, LEPR, LEPROTL1, LETM1, LETM2, LEUTX, LGALS1, LGALS12, LGALS3, LGALS3BP, LGI1, LGI2, LGI3, LGI4, LGR4, LGR5,
LGSN, LHFPL2, LHFPL4, LHX1, LHX5, LHX6, LHX9, LIF, LIFR, LIG1, LIG3, LIG4, LILRA4, LIMA1, LIMCH1, LIME1, LIMK1, LIMK2, LIN28A, LIN52, LIN9, LINC01548, LINC01549, LINC01555, LINC01565,
LINC01599, LINC01620, LINC02693, LINC02694, LINC02871, LINC02872, LINC02897, LINC02902, LINC02903, LINC02908, LINC02914, LINC03042, LINC03122, LINS1, LIPC, LIPE, LIPI, LIPN, LIPT1, LIPT2, LITAF, LKAAEAR1, LL0XNC01-19D8, LLGL1, LLGL2,
LMAN1, LMAN2L, LMBR1, LMBRD1, LMBRD2, LMCD1, LMF1, LMLN, LMNA, LMNB1, LMNTD1, LMNTD2, LMO4, LMTK2, LMX1A, LNPEP, LNPK, LNX2, LOC100128264, LOC100128374, LOC100131514, LOC100132247, LOC100134091, LOC100288332, LOC100288966,
LOC100506127, LOC100653515, LOC100996378, LOC101059935, LOC101060360, LOC101060440, LOC151174, LOC152586, LOC728741, LOC728763, LOC729974, LOH12CR2, LONP1, LONP2, LONRF1, LOXHD1, LOXL1, LOXL2, LOXL4, LPA, LPAR2, LPAR3, LPAR5, LPCAT1, LPCAT2,
LPCAT4, LPIN1, LPIN2, LPP, LRAT, LRBA, LRCH1, LRCH2, LRCH3, LRCH4, LRG1, LRGUK, LRIG1, LRIT2, LRIT3, LRMDA, LRP1, LRP12, LRP2BP, LRP4, LRP5, LRP5L, LRP6, LRPAP1, LRPPRC,
LRRC1, LRRC10, LRRC15, LRRC17, LRRC18, LRRC19, LRRC2, LRRC20, LRRC25, LRRC27, LRRC28, LRRC3, LRRC30, LRRC34, LRRC36, LRRC37B, LRRC39, LRRC3B, LRRC43, LRRC45, LRRC46, LRRC47, LRRC49, LRRC4C, LRRC52,
LRRC53, LRRC56, LRRC57, LRRC61, LRRC63, LRRC66, LRRC7, LRRC70, LRRC73, LRRC74A, LRRC75A, LRRC8A, LRRC8B, LRRC8C, LRRCC1, LRRD1, LRRFIP2, LRRIQ1, LRRIQ3, LRRK1, LRRK2, LRRN1, LRRN2, LRRN3, LRRN4,
LRRN4CL, LRRTM1, LRRTM3, LRSAM1, LRTM1, LRTM2, LSG1, LSM11, LSM14B, LSM4, LSM6, LSM7, LSMEM1, LSP1, LSS, LST1, LTA4H, LTAP1, LTB4R, LTB4R2, LTBP4, LTK, LTN1, LTV1, LUC7L,
LUC7L3, LUM, LURAP1, LUZP1, LUZP2, LXN, LY86, LYAR, LYG1, LYG2, LYLDT1, LYPD1, LYPD2, LYPD5, LYPD6, LYPLAL1, LYRM4, LYRM7, LYRM9, LYSMD2, LYSMD3, LYSMD4, LYVE1, LYZ, LYZL4,
LZTS1, LZTS3, M1AP, M6PR, MAB21L3, MACC1, MACF1, MACIR, MACROD1, MACROH2A1, MACROH2A2, MAD1L1, MAD2L1, MAD2L2, MADD, MAF, MAFB, MAFG, MAG, MAGEA1, MAGEA11, MAGEA4, MAGEB1, MAGEB10, MAGEB17,
MAGEB4, MAGEC1, MAGED2, MAGED4B, MAGEE2, MAGEH1, MAGI2, MAGI3, MAGIX, MAGOH, MAGOHB, MAGT1, MAK, MAK16, MALRD1, MALSU1, MAMDC4, MAML1, MAML2, MAML3, MAMLD1, MAN1A1, MAN2A1, MAN2A2, MAN2B1,
MANF, MANSC4, MAOA, MAOB, MAP10, MAP1B, MAP1LC3A, MAP1LC3B, MAP1LC3B2, MAP2K1, MAP2K2, MAP2K3, MAP2K5, MAP2K6, MAP2K7, MAP3K1, MAP3K10, MAP3K11, MAP3K15, MAP3K19, MAP3K2, MAP3K21, MAP3K4, MAP3K6, MAP3K7,
MAP3K7CL, MAP3K8, MAP3K9, MAP4, MAP4K1, MAP4K2, MAP4K3, MAP4K5, MAP6, MAP6D1, MAP7D1, MAP7D3, MAPK1, MAPK11, MAPK12, MAPK13, MAPK15, MAPK1IP1L, MAPK3, MAPK4, MAPK6, MAPK8, MAPK8IP1, MAPK8IP2, MAPK8IP3,
MAPK9, MAPKAP1, MAPKAPK5, MAPKBP1, MAPRE2, MAPRE3, MARCHF1, MARCHF10, MARCHF2, MARCHF4, MARCHF7, MARCHF8, MARCKS, MARCKSL1, MARF1, MARK2, MARK3, MARK4, MARS1, MARVELD2, MARVELD3, MAS1, MASP2, MAST2, MAST3,
MAT1A, MAT2B, MATCAP1, MATCAP2, MATK, MATN1, MATN2, MATR3, MAU2, MAVS, MAX, MAZ, MB21D2, MBD1, MBD2, MBD3, MBD3L1, MBD4, MBD5, MBD6, MBIP, MBNL1, MBOAT2, MBOAT7, MBP,
MBTD1, MBTPS1, MBTPS2, MC5R, MCAM, MCAT, MCC, MCCC1, MCCC2, MCEE, MCF2, MCF2L, MCF2L2, MCFD2, MCL1, MCM10, MCM3AP, MCM4, MCM6, MCM9, MCMBP, MCOLN1, MCOLN2, MCOLN3, MCPH1,
MCRIP1, MCRIP2, MCRS1, MCTP2, MCU, MCUR1, MDFI, MDFIC, MDGA2, MDH1, MDH2, MDM2, MDM4, MDN1, MDP1, ME1, ME2, ME3, MEAF6, MEAK7, MECP2, MECR, MED1, MED12, MED12L,
MED13L, MED15, MED16, MED19, MED20, MED21, MED24, MED27, MED28, MED31, MED4, MED6, MED8, MEF2A, MEF2B, MEF2C, MEF2D, MEGF10, MEGF6, MEGF9, MEI1, MEIOC, MEIS1, MEIS2, MELK,
MELTF, MEN1, MEOX1, MEP1A, MEPCE, MEPE, MESD, MEST, MET, METAP1, METAP1D, METAP2, METRN, METTL1, METTL13, METTL14, METTL15, METTL16, METTL21A, METTL21C, METTL22, METTL24, METTL27, METTL4, METTL5
